# nephrolithiasis

Organism: Homo sapiens
Source: Harmonizome dataset GWASdb SNP-Phenotype Associations
Set type: phenotype
Association: gene-phenotype associations by manual GWAS curation
Measurement: genetic association by data aggregation from genome-wide association and other genetic association studies

Formation of stones in the KIDNEY. (Experimental Factor Ontology, EFO_0004253)

Genes (28):
- CLDN14 (claudin 14)
- RGS14 (regulator of G protein signaling 14)
- DGKH (diacylglycerol kinase eta)
- MINDY4 (MINDY lysine 48 deubiquitinase 4)
- CARMIL1 (capping protein regulator and myosin 1 linker 1)
- SLC5A5 (solute carrier family 5 member 5)
- JAK3 (Janus kinase 3)
- CABLES1 (Cdk5 and Abl enzyme substrate 1)
- PKN1 (protein kinase N1)
- NEDD4L (NEDD4 like E3 ubiquitin protein ligase)
- GRIA4 (glutamate ionotropic receptor AMPA type subunit 4)
- SLC34A1 (solute carrier family 34 member 1)
- TAF8 (TATA-box binding protein associated factor 8)
- BCAS3 (BCAS3 microtubule associated cell migration factor)
- CABP5 (calcium binding protein 5)
- MYOM1 (myomesin 1)
- MROH2A (maestro heat like repeat family member 2A)
- SLC26A7 (solute carrier family 26 member 7)
- LRP2 (LDL receptor related protein 2)
- ADAMTS12 (ADAM metallopeptidase with thrombospondin type 1 motif 12)
- PIAS4 (protein inhibitor of activated STAT 4)
- TAFA2 (TAFA chemokine like family member 2)
- OPTC (opticin)
- NOS1AP (nitric oxide synthase 1 adaptor protein)
- ADAMTS14 (ADAM metallopeptidase with thrombospondin type 1 motif 14)
- SLC4A1AP (solute carrier family 4 member 1 adaptor protein)
- MAP3K5 (mitogen-activated protein kinase kinase kinase 5)
- PFN3 (profilin 3)

Link: http://jjwanglab.org/gwasdb/gwasdb2/gwasdb2/go_trait/HP:0000787
